CID 926663
Homo sapiens, DGIdb

Targets (4):
- KLF5 (KLF transcription factor 5): DTC
- SMN1 (survival of motor neuron 1, telomeric): DTC
- SMN2 (survival of motor neuron 2, centromeric): DTC
- TP53 (tumor protein p53): DTC
